# hereditary North American Indian childhood cirrhosis

Organism: Homo sapiens
Source: GenCC gene-disease validity submissions

Genes (1):
- UTP4 (UTP4 small subunit processome component): supportive (autosomal recessive, Orphanet) PMID:12417987; limited (autosomal recessive, G2P) PMID:12417987

Shown not to apply (1):
- UTP4 : refuted evidence (autosomal recessive, PanelApp Australia) PMID:12417987 PMID:27535533

Identifier: MONDO:0011497
